RasGRP activator 1
Homo sapiens, Probes & Drugs

Targets (4):
- PRKCA (protein kinase C alpha): binding agent; biochemical pActivity 7.79
- PRKCE (protein kinase C epsilon): binding agent; biochemical pActivity 7.68
- RASGRP1 (RAS guanyl releasing protein 1): binding agent; biochemical pActivity 9.6
- RASGRP3 (RAS guanyl releasing protein 3): biochemical pActivity 9.28; cellular pActivity 9.74
